# PD232685

Organism: Homo sapiens
Source: Probes & Drugs

Targets (11):
- HSD17B10 (hydroxysteroid 17-beta dehydrogenase 10): biochemical pActivity 4.5
- ALOX15 (arachidonate 15-lipoxygenase): biochemical pActivity 4.6
- KDM4E (lysine demethylase 4E): biochemical pActivity 4.45
- HPGD (15-hydroxyprostaglandin dehydrogenase): biochemical pActivity 4.8
- MAPT (microtubule associated protein tau): biochemical pActivity 4.55
- CASP1 (caspase 1): biochemical pActivity 4.8
- ALDH1A1 (aldehyde dehydrogenase 1 family member A1): biochemical pActivity 4.4
- PIKFYVE (phosphoinositide kinase, FYVE-type zinc finger containing): biochemical pActivity 6.79
- RORC (RAR related orphan receptor C): biochemical pActivity 4.45
- CASP7 (caspase 7): biochemical pActivity 4.6
- NPSR1 (neuropeptide S receptor 1): biochemical pActivity 5.0
